Organism: Xenopus laevis
Source: Gene Ontology annotations
Aspect: biological process
Evidence codes: IEA electronic annotation

Genes annotated directly (3):
- ptdss2.S: acts upstream of or within, IEA
- ptdss2.L: acts upstream of or within, IEA
- ptdss1.S: acts upstream of or within, IEA

GO term: phosphatidylserine biosynthetic process
The chemical reactions and pathways resulting in the formation of phosphatidylserines, any of a class of glycerophospholipids in which the phosphatidyl group is esterified to the hydroxyl group of L-serine.
Identifier: GO:0006659
Synonyms: phosphatidylserine anabolism; phosphatidylserine biosynthesis; phosphatidylserine formation; phosphatidylserine synthesis
Parent terms: is a phosphatidylserine metabolic process; is a modified amino acid biosynthetic process; is a glycerophospholipid biosynthetic process
